Organism: Homo sapiens
Source: Enrichr library Jensen COMPARTMENTS
Set type: proteins located in a subcellular compartment
Resource: http://compartments.jensenlab.org/

Genes (116):
- PLEKHF1 (pleckstrin homology and FYVE domain containing 1)
- SAA1 (serum amyloid A1)
- SMOX (spermine oxidase)
- SERPINC1 (serpin family C member 1)
- ARPP21 (cAMP regulated phosphoprotein 21)
- ST3GAL4 (ST3 beta-galactoside alpha-2,3-sialyltransferase 4)
- TAPBP (TAP binding protein)
- MIER1 (MIER1 transcriptional regulator)
- NUP214 (nucleoporin 214)
- DEFB103B (defensin beta 103B)
- GALK1 (galactokinase 1)
- SERPINE1 (serpin family E member 1)
- STX2 (syntaxin 2)
- C9orf78 (chromosome 9 open reading frame 78)
- MLLT10 (MLLT10 histone lysine methyltransferase DOT1L cofactor)
- FGB (fibrinogen beta chain)
- DEFB103A (defensin beta 103A)
- SUMF2 (sulfatase modifying factor 2)
- ADH6 (alcohol dehydrogenase 6 (class V))
- MYG1 (MYG1 exonuclease)
- SH3BP5 (SH3 domain binding protein 5)
- USP20 (ubiquitin specific peptidase 20)
- BRSK2 (BR serine/threonine kinase 2)
- APOE (apolipoprotein E)
- PAPOLG (poly(A) polymerase gamma)
- MIR155HG (MIR155 host gene)
- FGA (fibrinogen alpha chain)
- B4DTY9
- ZNF569 (zinc finger protein 569)
- FGG (fibrinogen gamma chain)
- GML (glycosylphosphatidylinositol anchored molecule like)
- BDP1 (BDP1 general transcription factor IIIB subunit)
- PROZ (protein Z, vitamin K dependent plasma glycoprotein)
- FAP (fibroblast activation protein alpha)
- CPB1 (carboxypeptidase B1)
- TLR1 (toll like receptor 1)
- CTSC (cathepsin C)
- PHF12 (PHD finger protein 12)
- FAS-AS1 (FAS antisense RNA 1)
- C9 (complement C9)
- SACK1H (scaffolding CK1 anchoring protein H)
- POLI (DNA polymerase iota)
- ACE (angiotensin I converting enzyme)
- GRPEL1 (GrpE like 1, mitochondrial)
- NAGK (N-acetylglucosamine kinase)
- F13B (coagulation factor XIII B chain)
- THBD (thrombomodulin)
- SLC6A19 (solute carrier family 6 member 19)
- HMSD (histocompatibility minor serpin domain containing)
- ADH5 (alcohol dehydrogenase 5 (class III), chi polypeptide)
- ERICD (E2F1-regulated inhibitor of cell death)
- HDX (highly divergent homeobox)
- KLKB1 (kallikrein B1)
- RIT1 (Ras like without CAAX 1)
- STX1A (syntaxin 1A)
- CPN1 (carboxypeptidase N subunit 1)
- DNAH12 (dynein axonemal heavy chain 12)
- EREG (epiregulin)
- APOA5 (apolipoprotein A5)
- FBLN1 (fibulin 1)
- KNG1 (kininogen 1)
- BRF1 (BRF1 general transcription factor IIIB subunit)
- TAF1C (TATA-box binding protein associated factor, RNA polymerase I subunit C)
- GYPB (glycophorin B (MNS blood group))
- SET (SET nuclear proto-oncogene)
- ST8SIA2 (ST8 alpha-N-acetyl-neuraminide alpha-2,8-sialyltransferase 2)
- NXN (nucleoredoxin)
- TYRO3 (TYRO3 protein tyrosine kinase)
- INSM1 (INSM transcriptional repressor 1)
- MPI (mannose phosphate isomerase)
- GET4 (guided entry of tail-anchored proteins factor 4)
- NTMT1 (N-terminal Xaa-Pro-Lys N-methyltransferase 1)
- TRIM35 (tripartite motif containing 35)
- CCDC136 (coiled-coil domain containing 136)
- PMEL (premelanosome protein)
- NAGPA (N-acetylglucosamine-1-phosphodiester alpha-N-acetylglucosaminidase)
- PLEKHB1 (pleckstrin homology domain containing B1)
- F11 (coagulation factor XI)
- TLX3 (T cell leukemia homeobox 3)
- BDKRB1 (bradykinin receptor B1)
- F3 (coagulation factor III, tissue factor)
- APCS (amyloid P component, serum)
- ANP32A (acidic nuclear phosphoprotein 32 family member A)
- CHD1L (chromodomain helicase DNA binding protein 1 like)
- DCD (dermcidin)
- TLR2 (toll like receptor 2)
- ATAT1 (alpha tubulin acetyltransferase 1)
- IL17A (interleukin 17A)
- CES2 (carboxylesterase 2)
- MAN2C1 (mannosidase alpha class 2C member 1)
- TOB1 (transducer of ERBB2, 1)
- PLAT (plasminogen activator, tissue type)
- ZMYM2 (zinc finger MYM-type containing 2)
- RNF25 (ring finger protein 25)
- F8 (coagulation factor VIII)
- SHMT2 (serine hydroxymethyltransferase 2)
- ANGPTL6 (angiopoietin like 6)
- PLK2 (polo like kinase 2)
- MTHFR (methylenetetrahydrofolate reductase)
- F13A1 (coagulation factor XIII A chain)
- SERPINF2 (serpin family F member 2)
- DENND2B (DENN domain containing 2B)
- LRG1 (leucine rich alpha-2-glycoprotein 1)
- KLK4 (kallikrein related peptidase 4)
- AMT (aminomethyltransferase)
- PF4 (platelet factor 4)
- FNBP1 (formin binding protein 1)
- F2 (coagulation factor II, thrombin)
- PLG (plasminogen)
- H2AB1 (H2A.B variant histone 1)
- TBP (TATA-box binding protein)
- CAMP (cathelicidin antimicrobial peptide)
- REXO1L1P (REXO1 like 1, pseudogene)
- RBMY1A1 (RNA binding motif protein Y-linked family 1 member A1)
- CPB2 (carboxypeptidase B2)
- ANP32B (acidic nuclear phosphoprotein 32 family member B)

Gene set: Biofilm matrix
